Transcription factor: ZNF513 (zinc finger protein 513)
Species: Homo sapiens
Database: ChEA3, ARCHS4 co-expression library
Content: the 300 genes whose expression follows the factor's most closely across public RNA-seq samples

Co-expressed genes (300):
FASTKD5 PCSK4 GOLGA6L7 KRT8P27 FAM187B ST6GALNAC6 HOMER2P2 OR10AH1P CFAP144P1 PLEKHG5 STARD9 RNF151 UNC93B8 CCDC188 SPPL2C GOLGA6L2 DNAJB8 PRR30 GARIN5B ACTL7B H1-7 SPATA3 GOLGA6L10 TBC1D28 PRM3
GOLGA6D CCDC185 TXNDC2 GOLGA6L3P GTF2IP20 GARIN6 GOLGA6L22 AXIN1 TMEM191C GAS2L1 ACTRT2 GOLGA6L5P SPATA31A1 CIMAP1D GOLGA6B CICP5 TSSK2 GARIN3 KIF2B SPATA31D5P SLC25A1P3 SPATA31F1 EVX2 TPPP2 DUX4L37
GOLGA2P6 HOMER2P1 SRRM5 GARIN1B TBC1D3B ADAM6 TMEM191A SPATA31D1 NPIPB4 TBC1D3P2 TRIM42 SMCP SPATA31C2 GOLGA6L6 STPG3 UBQLN3 TNP1 DUSP21 TBC1D3P1 PFN3 ACTRT1 OR2H1 CCDC54 GOLGA6L17P HLA-F
TMCO5B NANOGP7 CCT8L2 SPATA31D3 SPANXN5 MROH5 TBC1D3G SPATA31A3 GARIN4 GTF2IP12 BPIFA3 PRSS46P PRM2 H1-9P TMEM191B SPATA31E1 ACSBG2 ODF1 TBC1D3F CABS1 RNASEH1P2 SMKR1 CST8 SPATA32 DUX4L17
RTP5 PPP1R2C NUP210P1 UBL4B NPIPB6 CCDC196 LELP1 TTLL8 SPATA31C1 VN1R32P UBQLNL SPATA31F2P TSSK6 SPATA31A5 OR7E156P ELOA2 ZMYND15 FNDC8 CCER1 TSSK1B SPZ1 FSCB GOLGA6C ACTL9 MEX3B
CCDC63 ETNK2 TCP11 TBC1D26 LMNTD2 XBP1P1 FGFR3P1 DRICH1 PRSS37 NSUN4 CDK11A FAM238B NRARP AP2A1 ZDHHC19 AKAP4 SLFNL1 OR7E104P MAPKAPK2 PAGE3 DUX4L46 SUN5 DUX4L26 TSKS IZUMO4
OR4C3 PGK2 MYH7B GTSF1L MS4A14 WRAP73 ZHX3 GIGYF2 FBRS TP53TG3HP ZCCHC13 DUX4L27 PRNT PRM1 DNAJC4 FUNDC2P2 PROCA1 CBY2 IGHVII-53-1 GARIN2 FNDC11 SLC6A10P ZNF646 ATG14 CLK2P1
CCDC9 CALR3 HLA-DQB3 PDSS1P2 CCDC116 DNAJB3P CICP26 ARL2BPP3 TMPRSS4 SPATA31A6 ASPDH LRRC37A6P CIMIP4 IRGC AKAP1 FBXO39 HCN4 HSPA1L ZBTB47 OR2AI1P ST6GALNAC2 OR11K1P ZC3H18 EXOSC4 HMGB4
LRRIQ4 TEKT5 AXDND1 SORBS3 TBC1D3H MAF1 PHF1 BOD1L2 GOLGA8F TBC1D3 LRTM3 NPIPB7 SPATC1 PLEKHA6 IQCF6 VCY VCY1B GOLGA8K GARIN1A TPD52L3 CTAGE1 LRRC52 NT5DC4 KRT33A STK25P1
RGS22 SPANXN1 IGSF9 ZNF551 DLGAP3 SPEM1 TEX38 VCX2 STK32C TMEM31 SPATA19 SEBOX CSNK1G2 OR6K6 TESK1 CAPZA3 MARCHF10 ASPG MED26 MTRNR2L11 RARA ANKRD30BP3 UBE2DNL FAM90A1 POU2AF1
GOLGA6A DNAAF3 CCDC187 RERE FAM186A DUX4L21 CAMTA2 MROH7 PRSS58 EVX1 HNRNPLP2 GOLGA6L4 SPDYE10 EIF4BP8 CCIN AGAP13P TMEM63B TRIM17 ZNF628 SLC66A2 RNF148 SF1 TRMT5 REXO1 GOLGA8T
BAP1 OR7E101P SUMO1P1 KY ACTL7A SPRR2C GOLGA8G RFX1 OR5E1P EXOC3L1 ANKRD53 PPP1R12C CPAP KNCN RPL31P57 TTLL6 GOLGA8H TBC1D3I LRRC37A3 PHF2 TSSK3 FCN1 RNASE11 NUMBL CCDC136
